Organism: Homo sapiens
Source: Enrichr library Rummagene kinases
Set type: gene sets mined from supplementary tables of open-access papers
Resource: https://rummagene.com/

Genes (32):
PSG9, PARP9, LDLR, CEACAM7, PSG3, RIGI, NFKB1, TAB2, ADORA2B, HMGB2, CEACAM5, BCL10, CEACAM1, TLR2, PLSCR1, POLR3F, CEACAM6, MNDA, IRAK2, PSG4, PSG8, UBE2D3, PSG7, CASP8, HAVCR2,
CREBBP, PYHIN1, PSMB4, ITGAM, PSG6, PSG1, TICAM1

Gene list: PMC7905107-CTM2-11-e325-s001.xlsx-CIT Chip results-Unnamed 2 CIT
Study: PMC7905107
